# ADP-specific glucokinase activity

Organism: Macaca mulatta
Source: Gene Ontology annotations
Aspect: molecular function
Evidence codes: IBA biological aspect of ancestor; IEA electronic annotation

Catalysis of the reaction: ADP + D-glucose = AMP + D-glucose 6-phosphate.

Genes annotated directly (1):
- ADPGK (ADP dependent glucokinase): enables, IEA; IBA

Identifier: GO:0043843
Parent terms: is a kinase activity; is a phosphotransferase activity, alcohol group as acceptor
